Organism: Macaca mulatta
Source: Gene Ontology annotations
Aspect: molecular function
Evidence codes: IBA biological aspect of ancestor; IEA electronic annotation

Genes annotated directly (3):
- SLC22A1 (solute carrier family 22 member 1): enables, IBA; IEA
- SLC22A2 (solute carrier family 22 member 2): enables, IEA; IBA
- SLC44A1 (solute carrier family 44 member 1): enables, IEA; IBA

Genes annotated directly: enables, IEA (12):
FLVCR1, SLC35F3, SLC25A48, FLVCR2, SLC22A3, SLC44A3, SLC44A4, SLC44A2, SLC44A5, SLC35F2, SLC5A7, SLC35F5

GO term: choline transmembrane transporter activity
Enables the transfer of choline from one side of a membrane to the other. Choline (2-hydroxyethyltrimethylammonium) is an amino alcohol that occurs widely in living organisms as a constituent of certain types of phospholipids and in the neurotransmitter acetylcholine.
Identifier: GO:0015220
Synonyms: choline permease activity
Parent terms: is a transmembrane transporter activity
Child terms with annotated genes: choline:sodium symporter activity (1)
